Lasionycteris noctivagans: curated Gene Ontology annotations
Source: UniProt-GOA
Evidence codes: ISS sequence or structural similarity

mitochondrial inner membrane (cellular component, GO:0005743)
- MT-CYB (Cytochrome b): located in, ISS
